Organism: Arabidopsis thaliana
Source: Gene Ontology annotations
Aspect: molecular function
Evidence codes: IDA direct assay; IEA electronic annotation

Genes annotated directly (2):
- CYP705A1 (cytochrome P450, family 705, subfamily A, polypeptide 1): enables, IDA PMID:23570231; IDA PMID:25724638; IEA
- CYP71A16 (cytochrome P450, family 71, subfamily A, polypeptide 16): enables, IDA PMID:23570231; IDA PMID:28734978; IEA

Genes annotated directly: enables, IEA (269):
CYP709B3, CYP710A2, CYP71B7, CYP705A24, CYP72A9, AT5G08250, CYP71B14, AT1G73340, CYP705A15, CYP78A6, CYP705A5, CYP86A7, CYP77A9, CYP705A28, CYP86A1, CYP705A4, CYP702A6, CYP71B23, UNE9, GA3, CYP722A1, CYP97B3, CYP709B1, CYP79B3, CYP705A20,
CYP96A5, CYP708A2, AT1G48700, CYP81D2, AT5G43660, CYP705A33, CYP71B38, CYP96A10, CYP98A9, CYP71B17, CYP81F3, CYP705A19, CYP81D7, CYP71B37, CYP71B10, CYP702A1, CYP72A7, CYP86A8, CYP98A3, CYP705A27, CYP89A7, CYP705A30, CYP71A14, CYP78A10, CYP76C7,
CYP81D4, TT7, CYP705A23, AT5G36130, CYP703A2, CYP98A8, CYP83A1, CYP89A6, CYP96A2, CYP718, CYP704B1, CYP714A2, CYP76C6, AT4G35810, CYP71B26, CYP721A1, CPD, CYP86A2, CYP710A1, CYP71A22, CYP91A2, CYP51G2, CYP96A8, CYP71A24, CYP71B4,
CYP71B6, CYP51G1, CYP71A21, CYP72A15, CYP82C3, CYP77A6, CYP71A20, CYP707A4, AT3G44970, CYP96A1, CYP71B16, CYP79C1, CYP86C1, CYP705A2, CYP71B36, CYP96A12, CYP86C2, CYP81D3, CYP97A3, CYP71B9, CYP79C2, CYP89A3, CYP81F2, CYP96A11, CYP705A9,
CYP71B3, CYP77B1, DWF4, CYP86A4, CYP86C4, AT4G12334, CYP72C1, CYP706A2, BR6OX1, CYP78A7, CYP72A11, CYP705A32, CYP71B32, CYP71B5, LDL3, CYP705A6, CYP79F2, CYP71B8, CYP71A23, CYP707A1, CYP705A12, CYP71B19, CYP735A2, CYP76G1, LYC,
CYP71A13, CYP76C3, CYP71B29, CYP79A2, AT5G51880, AT3G18210, AT-P4H-1, CYP724A1, AT3G61035, CYP710A3, AT1G68080, CYP78A8, ROT3, AT1G58265, CYP71B11, CYP81K2, AT3G28490, CYP71A15, CYP715A1, CYP81K1, CYP71B35, CYP710A4, CYP705A22, CYP79F1, AT3G24200,
CYP94B1, CYP71B21, CYP702A3, CYP71B28, CYP81D6, CYP72A8, CYP81D11, AT1G22950, AT1G48740, CYP705A18, HPL1, CYP712A1, CYP78A5, CYP81H1, CYP702A5, CYP71B24, KAO2, CYP78A9, CYP89A5, CYP83B1, CYP81D1, CYP81G1, CYP706A3, CYP94B2, CYP81D8,
CYP704A1, CYP82C4, CYP71A18, CYP96A15, CYP705A8, CYP72A10, CYP706A1, CYP735A1, AT5G66060, CYP705A13, CYP705A3, CYP96A13, CYP94B3, CYP81D5, CYP90D1, AT1G20270, CYP82F1, AT5G51900, CYP72A14, CYP71B20, CYP79B2, CYP71A12, PAD3, CYP87A2, CYP86C3,
CYP71A19, CYP702A8, BR6OX2, CYP706A5, CYP82G1, CYP93D1, P4H5, CYP88A3, FAH1, CYP77A4, CYP89A9, P4H2, CYP76C5, CYP706A6, CYP702A2, CYP94D2, CYP71B31, CYP714A1, CYP704A2, AT3G32047, CYP71B22, LUT2, CYP712A2, AOS, CYP708A3,
AT2G12190, CYP708A1, CYP707A3, CYP71A28, CYP71A26, CYP94C1, CYP71B13, CYP71A27, LUT1, CYP706A7, AT1G66540, P4H13, CYP72A13, CYP716A2, CYP89A2, CYP84A4, CYP709B2, BAS1, CYP86B1, CYP71B25, CYP71B12, CYP76C2, CYP76C1, CYP705A25, CYP705A21,
AT3G28480, AT5G18900, AT4G35820, CYP94D1, CYP96A3, AT4G33910, CYP76C4, CYP71A25, CYP81F4, CYP716A1, CYP71B2, CYP96A4, AT4G25600, CYP706A4, CYP82C2, CYP71B34, CYP707A2, C4H, CYP711A1

Further genes annotated to more specific terms (201):
AT3G47190, FMO, FMO GS-OX4, GA3OX1, GA20OX5, AT4G16765, FAD7, AT1G63390, GA3OX2, AT5G16230, AT1G63370, LDOX, AT2G22890, TED4, GA3OX3, HO4, JMJD5, ALKBH2, AT3G46480, CRD1, GA2OX6, PAHX, AT5G45180, AT1G62600, AT3G02590,
AT3G15870, FMO GS-OX5, SMO2-1, YUC6, AT1G28030, AT1G12130, AOP1, AT5G61290, YUC5, SQP2, AT1G77330, AT3G14140, ABA1, AT1G17010, AT2G38240, AT4G25300, AT5G54000, AT5G58660, AT4G29890, IBM1, GA20OX4, AT4G02485, NOGC1, AT4G16330, AT5G01780,
SSI2, EMB3143, SLD1, FLS5, ADS4, AT5G63080, FAD6, ACD1-LIKE, ACD1, F3H, FMO1, AT3G60290, AT1G52800, FLS2, MEE27, ADS1, AT1G15540, AT3G58180, AT3G49630, AT5G24155, SQE3, AT5G20400, AT1G06090, AT2G44800, FAD3,
AT4G02940, GA20OX1, AT4G22755, SMO1-1, AT3G46500, AT2G30830, AT1G14130, AT3G02610, FLS1, FLS6, GA2OX7, AT1G06100, YUC9, AOP3, AT2G25450, FLS4, AT3G61400, SMO1-2, YUC11, SMO2-2, AT4G23340, YUC2, AT3G02630, AT1G11780, EMB2421,
AT1G35190, ELF6, TRX2, AT3G46490, AT5G16240, AT1G62190, AT3G11180, JMJ18, AT2G36690, GA20OX2, AT1G03400, AT5G43450, PKDM7D, AT2G38950, AT1G49390, FAH2, YUC3, ATGA2OX3, SQE6, YUC10, AT2G30840, SBH1, EFE, AT1G63490, FMO GS-OX2,
AT1G12010, AT5G51310, DMR6, AT1G52790, AT5G07800, AT1G78550, AT5G43440, ATPXG2, SQP1, SBH2, AT5G19840, SLD2, AT1G52820, KUOX1, AT4G36090, XF1, AT4G00990, TIC55-II, JRG21, FTM1, DIN11, STE1, HO3, GA20OX3, CH1,
AT2G06960, GA2OX8, ADS2, AT5G20550, AOP2, AT1G52810, FMO GS-OX1, AT3G19000, FMO GS-OX3, AT5G05600, AT1G14120, AT4G25310, GA2OX2, AT1G48980, YUC7, AT1G06120, JMJ14, AT1G63340, AT1G80320, AT3G14160, REF6, GA2OX4, AT1G06360, FAD2, AT1G62620,
HO2, AT3G50210, ACO2, AT3G19010, FAD5, SQE2, AT5G12270, FADA, FLS3, AT4G22870, AT3G45880, ACO1, DES-1-LIKE, AT5G46910, YUC8, ATS1, AT1G12160, LBO1, ATGA2OX1, YUC4, AT3G12900, FAD8, AT3G02620, GA3OX4, AT2G17970,
YUC1

GO term: oxidoreductase activity, acting on paired donors, with incorporation or reduction of molecular oxygen
Catalysis of an oxidation-reduction (redox) reaction in which hydrogen or electrons are transferred from each of two donors, and molecular oxygen is reduced or incorporated into a donor.
Identifier: GO:0016705
Parent terms: is a oxidoreductase activity
Child terms with annotated genes: 3-demethoxyubiquinol 3-hydroxylase activity (1); 2-oxoglutarate-dependent dioxygenase activity (120); oxidoreductase activity, acting on paired donors, with incorporation or reduction of molecular oxygen, NAD(P)H as one donor, and incorporation of one atom of oxygen (119); oxidoreductase activity, acting on paired donors, with incorporation or reduction of molecular oxygen, reduced flavin or flavoprotein as one donor, and incorporation of one atom of oxygen (50); oxidoreductase activity, acting on paired donors, with incorporation or reduction of molecular oxygen, reduced iron-sulfur protein as one donor, and incorporation of one atom of oxygen (34); oxidoreductase activity, acting on paired donors, with incorporation or reduction of molecular oxygen, reduced ascorbate as one donor, and incorporation of one atom of oxygen (12); oxidoreductase activity, acting on paired donors, with incorporation or reduction of molecular oxygen, another compound as one donor, and incorporation of one atom of oxygen (9); oxidoreductase activity, acting on paired donors, with oxidation of a pair of donors resulting in the reduction of molecular oxygen to two molecules of water (33); deoxyhypusine monooxygenase activity (1); omega-3 fatty acid desaturase activity (2); omega-6 fatty acid desaturase activity (1); oxidoreductase activity, acting on paired donors, with incorporation or reduction of molecular oxygen, with 2-oxoglutarate as one donor, and the other dehydrogenated (8); linoleic acid epoxygenase activity (3); thalian-diol desaturase activity (1); 3-methylthiopropyl glucosinolate S-oxygenase activity (3); 4-methylthiopropyl glucosinolate S-oxygenase activity (4); 5-methylthiopropyl glucosinolate S-oxygenase activity (3); 6-methylthiopropyl glucosinolate S-oxygenase activity (2); 7-methylthiopropyl glucosinolate S-oxygenase activity (3); 8-methylthiopropyl glucosinolate S-oxygenase activity (5)
